Pathway: rosiglitazone pharmacokinetics pathway
Species: Rattus norvegicus
Database: Rat Genome Database Pathway Ontology annotations
Description: The pathway of processing - absorption, distribution, metabolism or elimination - of rosiglitazone, an anti-diabetic drug. Genetic variations can result in changes in the availability of the drug. In several countries the drug was withdrawn from the market due to its side effects.
Identifier: PW:0002477
Parent terms: is a rosiglitazone drug pathway
Evidence codes: ISO sequence orthology

Genes annotated directly (2):
- Cyp2c79 (cytochrome P450, family 2, subfamily c, polypeptide 79): ISO from SMPDB
- Slco1b2 (solute carrier organic anion transporter family member 1B2): ISO from SMPDB
